Set: Human adenovirus 54 7.3 kDa protein
Species: Homo sapiens
Database: Enrichr library Virus-Host PPI P-HIPSTer 2020
Set type: human proteins that interact, or are predicted to interact, with a virus or viral protein
Resource: http://phipster.org/

Genes (31):
- YWHAH (tyrosine 3-monooxygenase/tryptophan 5-monooxygenase activation protein eta)
- SRC (SRC proto-oncogene, non-receptor tyrosine kinase)
- ATM (ATM serine/threonine kinase)
- NPM1 (nucleophosmin 1)
- STAT3 (signal transducer and activator of transcription 3)
- FN1 (fibronectin 1)
- YWHAQ (tyrosine 3-monooxygenase/tryptophan 5-monooxygenase activation protein theta)
- SUMO2 (small ubiquitin like modifier 2)
- ESR1 (estrogen receptor 1)
- YWHAG (tyrosine 3-monooxygenase/tryptophan 5-monooxygenase activation protein gamma)
- ITGA4 (integrin subunit alpha 4)
- BRCA1 (BRCA1 DNA repair associated)
- TP53 (tumor protein p53)
- DUT (deoxyuridine triphosphatase)
- YWHAE (tyrosine 3-monooxygenase/tryptophan 5-monooxygenase activation protein epsilon)
- YWHAZ (tyrosine 3-monooxygenase/tryptophan 5-monooxygenase activation protein zeta)
- SQSTM1 (sequestosome 1)
- BAG3 (BAG cochaperone 3)
- SFN (stratifin)
- LILRB1 (leukocyte immunoglobulin like receptor B1)
- KIR3DS1 (killer cell immunoglobulin like receptor, three Ig domains and short cytoplasmic tail 1)
- ARHGEF4 (Rho guanine nucleotide exchange factor 4)
- YWHAB (tyrosine 3-monooxygenase/tryptophan 5-monooxygenase activation protein beta)
- EP300 (EP300 lysine acetyltransferase)
- GRB2 (growth factor receptor bound protein 2)
- VCAM1 (vascular cell adhesion molecule 1)
- STAT1 (signal transducer and activator of transcription 1)
- B2M (beta-2-microglobulin)
- LILRB2 (leukocyte immunoglobulin like receptor B2)
- ERVK-9 (endogenous retrovirus group K member 9)
- RAD23B (RAD23 nucleotide excision repair protein B)
